# neuropeptide receptor binding

Organism: Caenorhabditis elegans
Source: Gene Ontology annotations
Aspect: molecular function
Evidence codes: IC inferred by curator; IDA direct assay; ISM sequence model

Binding to a neuropeptide receptor.

Genes annotated directly (9):
- flp-1 (SQPNFLRF-amide): enables, IDA PMID:16377032
- flp-11 (SPLDEEDFAPESPLQ-amide): enables, IDA PMID:16377032
- flp-13 (SPSAVPLIRF-amide): enables, IDA PMID:16377032; IDA PMID:28094002
- flp-22 (SPSAKWMRF-amide 3): enables, IDA PMID:16377032
- flp-7 (TPMQRSSMVRF-amide 2): enables, IDA PMID:16377032
- flp-9 (KPSFVRF-amide 2): enables, IDA PMID:16377032
- lury-1 (LURY-1-2): enables, IDA PMID:28847365
- nlp-29 (QWGYGGY-amide): enables, ISM PMID:11717458
- nlp-40 (Peptide P4): enables, IC PMID:23583549

Further genes annotated to more specific terms (3):
flp-18 nlp-12 flp-21

Identifier: GO:0071855
Parent terms: is a G protein-coupled receptor binding
Child terms with annotated genes: cholecystokinin receptor binding (1); neuropeptide Y receptor binding (2)
